Transcription factor: ZFHX4 (zinc finger homeobox 4)
Species: Homo sapiens
Database: TransmiR v3, ChIP-seq

Level 1: binding at a predicted promoter (1):
hsa-mir-12136

Level 2: binding at a promoter supported by high-throughput data (1):
- hsa-mir-4485
